immune response-activating signaling pathway (GO:0002757)
Homo sapiens, miEAA, GO Annotations indirect mature

microRNAs (8):
hsa-miR-3922-5p, hsa-miR-6858-3p, hsa-miR-3194-5p, hsa-miR-575, hsa-miR-335-5p, hsa-miR-4676-5p, hsa-miR-9-5p, hsa-miR-4753-5p
